Miller-Dieker lissencephaly syndrome
Rattus norvegicus, Alliance of Genome Resources disease annotations

A syndrome characterized by classical lissencephaly and distinct facial features and has material basis in submicroscopic deletions of 17p13.3, including the LIS1 gene.

Identifier: DOID:0060469
Synonyms: chromosome 17p13.3 deletion syndrome; MDCR; MDLS; MDS; MDS chromosome 17p13.3 deletion syndrome; Miller-Dieker lissencephaly
Parent terms: is a lissencephaly; is a autosomal dominant disease; is a chromosomal deletion syndrome
Evidence codes: IEA electronic annotation

Associated genes (6):
- Dph1 (diphthamide biosynthesis 1): implicated via orthology, IEA based on Dph1 (Mmu)
- Hic1 (HIC ZBTB transcriptional repressor 1): implicated via orthology, IEA based on Hic1 (Mmu)
- Mnt (MAX network transcriptional repressor): implicated via orthology, IEA based on Mnt (Mmu)
- Ovca2 (OVCA2 serine hydrolase domain containing): implicated via orthology, IEA based on Dph1 (Mmu)
- Pafah1b1 (platelet-activating factor acetylhydrolase 1b, regulatory subunit 1): implicated via orthology, IEA based on Pafah1b1 (Mmu)
- Ywhae (tyrosine 3-monooxygenase/tryptophan 5-monooxygenase activation protein, epsilon): implicated via orthology, IEA based on Ywhae (Mmu)
